TG(18:4(6Z,9Z,12Z,15Z)/22:6(4Z,7Z,10Z,13Z,16Z,19Z)/18:4(6Z,9Z,12Z,15Z))
Homo sapiens, Harmonizome dataset HMDB Metabolites of Enzymes

Link: http://www.hmdb.ca/metabolites/HMDB55525
Set type: metabolite
Association: protein-metabolite associations by manual literature curation
Measurement: association by literature curation

Genes (34):
APOA1, APOA4, APOA5, APOB, APOC3, APOE, CD36, CEL, CES1, CETP, CPT1A, CPT1B, CPT2, DGAT1, DGAT2, LIPA, LIPC, LIPE, LIPF, LIPG, LPL, MGLL, MOGAT1, MOGAT2, MOGAT3,
MTTP, P4HB, PLB1, PNLIP, PNLIPRP1, PNLIPRP2, PNPLA3, PNPLA4, SLC27A1
